Phenotype: neuronal stem cell population maintenance
Species: Danio rerio
Database: ZFIN single-gene phenotypes, by affected structure or process
Description: Any process in by an organism or tissue maintains a population of neuronal stem cells.
Identifier: GO:0097150
Parent terms: is a stem cell population maintenance
Aspect: biological process

Genes whose perturbation gives this phenotype (3):
- ap4s1 (adaptor related protein complex 4 subunit sigma 1): (disrupted) AB + MO2-ap4s1 ZDB-PUB-200403-194
- gle1 (GLE1 RNA export mediator): (decreased process quality) mi2001Tg; vu504Tg + MO1-gle1 + MO2-gle1 ZDB-PUB-120227-8; (decreased process quality) WT + MO1-gle1 + MO2-gle1 ZDB-PUB-120227-8
- notch1b (notch receptor 1b): (decreased occurrence) AB + MO2-notch1b ZDB-PUB-130729-10
